# Elevated expression in Leukemia (cell line group) (part 1 of 2)

Organism: Homo sapiens
Source: Human Protein Atlas

Genes (860):
- HBG1 (hemoglobin subunit gamma 1): (cancer enriched, 74.7 nTPM)
- CD1E: (cancer enriched, 66.8 nTPM)
- AFF2: (group enriched, 7.8 nTPM)
- ZNF683: (cancer enriched, 2.2 nTPM)
- HVCN1: (group enriched, 33.4 nTPM)
- TMEM121B: (cancer enhanced, 3.8 nTPM)
- IGHD3-22: (cancer enriched, 1.5 nTPM)
- FUT7: (group enriched, 14.3 nTPM)
- CRLF2: (group enriched, 7.4 nTPM)
- MS4A6A: (cancer enriched, 21.0 nTPM)
- SIGLEC6: (group enriched, 25.0 nTPM)
- CFAP161: (cancer enriched, 10.4 nTPM)
- ARHGEF6: (cancer enhanced, 97.4 nTPM)
- ALOX5AP: (cancer enhanced, 124.7 nTPM)
- LCN10: (cancer enhanced, 1.9 nTPM)
- NIBAN3: (group enriched, 38.5 nTPM)
- PRAM1: (cancer enriched, 42.6 nTPM)
- CD69: (group enriched, 45.9 nTPM)
- GYPE: (cancer enriched, 9.2 nTPM)
- SLC22A16: (cancer enriched, 10.5 nTPM)
- CD8A: (group enriched, 4.0 nTPM)
- TRAJ27: (cancer enhanced, 1.2 nTPM)
- MATK: (cancer enhanced, 56.3 nTPM)
- CLEC1B: (group enriched, 5.3 nTPM)
- GRAPL: (group enriched, 7.2 nTPM)
- ACSBG1: (cancer enhanced, 2.4 nTPM)
- PKLR: (cancer enhanced, 7.2 nTPM)
- TRBV7-2: (cancer enriched, 13.3 nTPM)
- BEND4: (group enriched, 4.5 nTPM)
- OSCAR: (group enriched, 8.2 nTPM)
- THEMIS: (cancer enhanced, 4.0 nTPM)
- ALAS2: (cancer enriched, 33.7 nTPM)
- ARHGAP45: (group enriched, 93.4 nTPM)
- ANKRD35: (cancer enhanced, 1.3 nTPM)
- SEC31B: (cancer enhanced, 3.4 nTPM)
- ASIC4: (group enriched, 2.4 nTPM)
- ST8SIA6: (group enriched, 7.1 nTPM)
- CIITA: (cancer enhanced, 21.0 nTPM)
- LDLRAD4: (group enriched, 31.0 nTPM)
- APOBR: (cancer enriched, 27.3 nTPM)
- TNN: (cancer enhanced, 1.3 nTPM)
- ACSM3: (cancer enhanced, 29.9 nTPM)
- ATP2A3: (cancer enhanced, 134.5 nTPM)
- ADA2: (group enriched, 15.1 nTPM)
- PRKCB: (cancer enhanced, 59.7 nTPM)
- MYO1F: (cancer enriched, 51.2 nTPM)
- MYOZ3: (cancer enhanced, 2.9 nTPM)
- DEFB1: (cancer enhanced, 57.7 nTPM)
- RAG1: (group enriched, 31.4 nTPM)
- SLC6A19: (group enriched, 6.1 nTPM)
- DENND3: (cancer enhanced, 67.4 nTPM)
- SH2D3C: (group enriched, 34.2 nTPM)
- ARL11: (group enriched, 12.2 nTPM)
- FCN1: (cancer enriched, 1.1 nTPM)
- VPREB3: (group enriched, 127.1 nTPM)
- ACAP1: (group enriched, 31.2 nTPM)
- CSF3R: (cancer enriched, 32.2 nTPM)
- TAL1 (TAL bHLH transcription factor 1, erythroid differentiation factor): (cancer enriched, 30.0 nTPM)
- UBASH3A: (cancer enriched, 9.2 nTPM)
- CD247: (group enriched, 23.4 nTPM)
- HMX3: (cancer enhanced, 5.8 nTPM)
- PRTN3: (cancer enriched, 507.6 nTPM)
- PTPRCAP (protein tyrosine phosphatase receptor type C associated protein): (group enriched, 246.1 nTPM)
- HMHB1: (group enriched, 7.9 nTPM)
- AIF1: (cancer enriched, 86.0 nTPM)
- PRSS57: (cancer enriched, 199.5 nTPM)
- CCL23: (cancer enriched, 4.9 nTPM)
- ZC3H12D: (group enriched, 4.2 nTPM)
- OPRK1: (cancer enhanced, 2.1 nTPM)
- CYSLTR1: (group enriched, 7.9 nTPM)
- SYCP2L: (cancer enhanced, 6.6 nTPM)
- EPB42: (cancer enriched, 8.3 nTPM)
- NCKAP1L: (cancer enhanced, 63.4 nTPM)
- TGM5: (cancer enhanced, 4.1 nTPM)
- N4BP2L1: (group enriched, 30.6 nTPM)
- GJA4: (cancer enhanced, 2.0 nTPM)
- PTX4: (cancer enriched, 1.1 nTPM)
- TRBJ2-4: (group enriched, 21.5 nTPM)
- GPR174: (group enriched, 11.2 nTPM)
- DNTT: (cancer enriched, 225.7 nTPM)
- IGHD2-15: (cancer enriched, 4.4 nTPM)
- ZNF521: (cancer enhanced, 17.1 nTPM)
- CSF2RB: (group enriched, 43.7 nTPM)
- SPTB: (cancer enhanced, 7.7 nTPM)
- INKA1: (group enriched, 34.5 nTPM)
- FCGR2C: (cancer enhanced, 1.4 nTPM)
- P2RX1: (group enriched, 14.1 nTPM)
- OR10R2: (cancer enriched, 2.8 nTPM)
- KLRK1: (group enriched, 9.9 nTPM)
- PIK3CD: (cancer enhanced, 57.4 nTPM)
- TRAV8-2: (group enriched, 1.1 nTPM)
- TRAJ10: (group enriched, 3.9 nTPM)
- HDC: (group enriched, 41.3 nTPM)
- TRAV1-1: (cancer enhanced, 2.6 nTPM)
- BAHCC1: (cancer enhanced, 25.0 nTPM)
- TRBJ2-6: (cancer enhanced, 52.6 nTPM)
- LST1: (cancer enriched, 45.7 nTPM)
- ARHGAP15: (group enriched, 69.1 nTPM)
- TRBV12-3 (T cell receptor beta variable 12-3): (cancer enriched, 27.9 nTPM)
- CFD: (cancer enhanced, 84.8 nTPM)
- FES: (cancer enriched, 52.5 nTPM)
- GATA1: (cancer enriched, 59.8 nTPM)
- IGLJ6: (group enriched, 4.0 nTPM)
- MFSD2B: (cancer enriched, 2.9 nTPM)
- TRAV27: (cancer enhanced, 1.4 nTPM)
- FCER2: (group enriched, 49.4 nTPM)
- ZEB2: (cancer enhanced, 66.5 nTPM)
- TRAF3IP3: (group enriched, 48.6 nTPM)
- CAPN11: (group enriched, 1.0 nTPM)
- CCL1: (group enriched, 7.9 nTPM)
- TFR2: (cancer enriched, 23.6 nTPM)
- PIWIL4: (cancer enhanced, 11.1 nTPM)
- GFI1B: (cancer enriched, 46.9 nTPM)
- SIX6: (cancer enhanced, 2.0 nTPM)
- GOLGA8N: (cancer enriched, 16.1 nTPM)
- C3orf80: (cancer enhanced, 8.6 nTPM)
- ICAM3: (cancer enhanced, 103.0 nTPM)
- NCR2: (group enriched, 1.3 nTPM)
- FCGR2A: (cancer enriched, 40.8 nTPM)
- EPX: (group enriched, 7.7 nTPM)
- FAM78A: (group enriched, 42.0 nTPM)
- CLEC14A: (cancer enriched, 8.0 nTPM)
- SOFU1: (cancer enhanced, 1.0 nTPM)
- MFNG: (group enriched, 149.5 nTPM)
- TRBV6-5: (cancer enriched, 22.8 nTPM)
- TMEM71: (cancer enhanced, 8.0 nTPM)
- TRBJ1-2: (cancer enriched, 17.8 nTPM)
- MLC1: (group enriched, 65.7 nTPM)
- VSTM1: (cancer enhanced, 1.2 nTPM)
- IGLV4-60: (group enriched, 234.7 nTPM)
- IGHV8-51-1: (cancer enriched, 3.3 nTPM)
- TTC24: (group enriched, 7.0 nTPM)
- SASH3: (group enriched, 109.7 nTPM)
- MYB (MYB proto-oncogene, transcription factor): (cancer enhanced, 175.7 nTPM)
- TAFA2: (cancer enhanced, 5.2 nTPM)
- PAX5: (group enriched, 33.8 nTPM)
- ADGRE2: (cancer enhanced, 7.7 nTPM)
- PTGDR: (cancer enhanced, 1.7 nTPM)
- NINJ2: (cancer enhanced, 27.0 nTPM)
- LIMD2: (cancer enhanced, 136.6 nTPM)
- BGLAP: (cancer enhanced, 5.8 nTPM)
- PILRA: (cancer enhanced, 6.8 nTPM)
- IGHD3-9: (cancer enriched, 6.6 nTPM)
- GLP1R: (cancer enriched, 1.9 nTPM)
- PCP2: (cancer enhanced, 4.9 nTPM)
- TNFRSF13C: (group enriched, 10.0 nTPM)
- IGHV3-64D: (cancer enhanced, 1.5 nTPM)
- TRBJ1-5: (cancer enriched, 42.9 nTPM)
- CD1B: (cancer enriched, 48.7 nTPM)
- CD300A: (cancer enhanced, 40.9 nTPM)
- CXCR4: (group enriched, 190.2 nTPM)
- RNASE6: (group enriched, 21.5 nTPM)
- CIDEB: (cancer enhanced, 10.7 nTPM)
- TESC (tescalcin): (cancer enhanced, 85.6 nTPM)
- EBF1: (cancer enhanced, 15.8 nTPM)
- CCR8: (group enriched, 2.9 nTPM)
- CR1: (group enriched, 3.6 nTPM)
- ELMO1: (cancer enhanced, 70.9 nTPM)
- TRAT1: (cancer enhanced, 10.3 nTPM)
- ANK1: (cancer enhanced, 44.6 nTPM)
- TPSB2: (cancer enriched, 59.2 nTPM)
- MPP1: (cancer enhanced, 109.3 nTPM)
- MPL (MPL proto-oncogene, thrombopoietin receptor): (cancer enriched, 5.9 nTPM)
- ENSG00000268083: (cancer enhanced, 1.3 nTPM)
- BPI: (cancer enriched, 20.4 nTPM)
- HBA2: (cancer enriched, 1053.9 nTPM)
- TMC8: (group enriched, 53.0 nTPM)
- TRBJ2-2P: (group enriched, 33.8 nTPM)
- CLEC11A (C-type lectin domain containing 11A): (cancer enhanced, 306.3 nTPM)
- ENSG00000254979: (cancer enriched, 13.0 nTPM)
- TRBV15: (cancer enriched, 20.1 nTPM)
- RAC2: (cancer enhanced, 381.1 nTPM)
- PECAM1 (platelet and endothelial cell adhesion molecule 1): (cancer enriched, 41.9 nTPM)
- KCNA5: (cancer enriched, 1.8 nTPM)
- GYPB (glycophorin B (MNS blood group)): (cancer enriched, 17.3 nTPM)
- GOLGA8K: (cancer enhanced, 1.2 nTPM)
- ICAM2: (cancer enhanced, 72.4 nTPM)
- ITGA4: (cancer enhanced, 112.7 nTPM)
- MT1H: (cancer enhanced, 17.2 nTPM)
- TMEM131L: (group enriched, 34.5 nTPM)
- HLA-DPB1: (group enriched, 4.4 nTPM)
- C1orf162: (cancer enriched, 22.5 nTPM)
- CD74: (group enriched, 998.7 nTPM)
- C5AR2: (cancer enhanced, 3.4 nTPM)
- IGHV3-53: (group enriched, 8.2 nTPM)
- TSPAN32: (cancer enriched, 9.0 nTPM)
- LY6G6F: (cancer enhanced, 1.4 nTPM)
- RGL4: (cancer enhanced, 12.6 nTPM)
- PRG3: (cancer enriched, 2.7 nTPM)
- ACKR1: (group enriched, 1.5 nTPM)
- AQP10: (cancer enhanced, 1.5 nTPM)
- GPR18: (group enriched, 6.7 nTPM)
- LCK: (cancer enhanced, 92.1 nTPM)
- ENSG00000279073: (cancer enriched, 7.3 nTPM)
- HBM: (cancer enriched, 2.1 nTPM)
- ARHGAP25: (cancer enhanced, 25.5 nTPM)
- RENBP: (group enriched, 20.6 nTPM)
- TIPE2: (group enriched, 29.2 nTPM)
- TUBB1: (cancer enhanced, 2.6 nTPM)
- TNFSF14: (cancer enhanced, 2.6 nTPM)
- IGHV1-24: (cancer enriched, 1.2 nTPM)
- SCN4A: (cancer enhanced, 2.1 nTPM)
- IGHV3-15: (group enriched, 13.6 nTPM)
- HPGDS: (cancer enriched, 8.2 nTPM)
- TRAJ6: (group enriched, 2.6 nTPM)
- PIK3R6: (group enriched, 7.3 nTPM)
- RASSF2: (cancer enhanced, 37.1 nTPM)
- FERMT3: (cancer enhanced, 126.8 nTPM)
- TRBV30 (T cell receptor beta variable 30): (cancer enhanced, 7.3 nTPM)
- TRAJ49: (group enriched, 3.0 nTPM)
- ABI3: (cancer enhanced, 10.7 nTPM)
- NHLRC4: (cancer enhanced, 2.8 nTPM)
- RCBTB2: (cancer enhanced, 26.4 nTPM)
- CHI3L2: (group enriched, 153.8 nTPM)
- CYTH4: (group enriched, 24.3 nTPM)
- CD34: (group enriched, 63.7 nTPM)
- TRBJ1-6: (cancer enriched, 31.3 nTPM)
- NLRP6: (cancer enhanced, 1.2 nTPM)
- PLCB2: (cancer enriched, 35.8 nTPM)
- TRDJ2 (T cell receptor delta joining 2): (group enriched, 14.6 nTPM)
- TRDJ1: (group enriched, 16.4 nTPM)
- TSKS: (cancer enhanced, 1.4 nTPM)
- HRH2: (cancer enhanced, 7.1 nTPM)
- BTK: (group enriched, 79.9 nTPM)
- SLC40A1: (cancer enhanced, 75.6 nTPM)
- ARG1: (group enriched, 1.6 nTPM)
- TRAV23DV6: (cancer enriched, 35.1 nTPM)
- IL23R: (cancer enhanced, 2.9 nTPM)
- TRGC1: (group enriched, 3.6 nTPM)
- TRGV8: (cancer enriched, 20.5 nTPM)
- FMNL1 (formin like 1): (group enriched, 67.7 nTPM)
- CD4: (group enriched, 40.6 nTPM)
- RASGRP2: (group enriched, 109.2 nTPM)
- TYROBP: (cancer enriched, 111.0 nTPM)
- TMIGD2: (group enriched, 11.7 nTPM)
- TRAJ33: (group enriched, 1.3 nTPM)
- RHEX: (cancer enhanced, 58.2 nTPM)
- IQSEC3: (cancer enhanced, 1.3 nTPM)
- SLIT1: (cancer enhanced, 11.1 nTPM)
- SIGLEC12: (cancer enriched, 17.5 nTPM)
- CD37: (group enriched, 77.0 nTPM)
- NCF4: (group enriched, 121.1 nTPM)
- PSTPIP1: (group enriched, 14.9 nTPM)
- AZU1: (cancer enriched, 39.1 nTPM)
- ZNF439: (cancer enhanced, 10.1 nTPM)
- ITK: (group enriched, 7.3 nTPM)
- TCL1A: (group enriched, 214.5 nTPM)
- NFAM1: (cancer enriched, 5.4 nTPM)
- APOC2: (cancer enhanced, 80.3 nTPM)
- TBC1D10C (TBC1 domain family member 10C): (group enriched, 34.8 nTPM)
- AC233755.2: (group enriched, 6.1 nTPM)
- GPR84: (group enriched, 3.9 nTPM)
- P2RY10: (group enriched, 4.9 nTPM)
- ESAM: (cancer enhanced, 19.0 nTPM)
- TUBA8: (cancer enhanced, 10.1 nTPM)
- FCHO1: (group enriched, 23.4 nTPM)
- GP5: (cancer enriched, 1.2 nTPM)
- C1QTNF4: (cancer enriched, 2.5 nTPM)
- STAR: (cancer enriched, 21.6 nTPM)
- TPSD1: (cancer enriched, 24.0 nTPM)
- IL16: (group enriched, 33.0 nTPM)
- TRAJ5: (group enriched, 4.3 nTPM)
- TNFRSF1B: (cancer enhanced, 29.3 nTPM)
- OLIG1: (cancer enhanced, 6.7 nTPM)
- ITGAL: (group enriched, 76.8 nTPM)
- TRBJ2-7: (cancer enhanced, 87.0 nTPM)
- TRGJP1: (cancer enriched, 75.1 nTPM)
- NXF3: (cancer enhanced, 19.5 nTPM)
- FYB1: (cancer enhanced, 33.9 nTPM)
- HMX2: (cancer enhanced, 3.3 nTPM)
- FLI1: (cancer enhanced, 39.0 nTPM)
- TRBJ1-3: (cancer enriched, 19.6 nTPM)
- ADGRG3: (group enriched, 2.4 nTPM)
- ADGRE3: (cancer enriched, 1.0 nTPM)
- GPSM3: (cancer enhanced, 59.2 nTPM)
- NFE2: (cancer enriched, 95.2 nTPM)
- ANGPTL6 (angiopoietin like 6): (group enriched, 13.2 nTPM)
- IRAG2: (group enriched, 162.1 nTPM)
- ITGAE (integrin subunit alpha E): (group enriched, 1.7 nTPM)
- CALHM6: (cancer enhanced, 16.4 nTPM)
- ANXA2R: (cancer enriched, 25.9 nTPM)
- FAM124B: (cancer enriched, 3.8 nTPM)
- SIGLEC9: (group enriched, 1.9 nTPM)
- BHLHE23: (cancer enriched, 2.1 nTPM)
- IL3RA: (cancer enhanced, 20.7 nTPM)
- NLRC3: (group enriched, 10.5 nTPM)
- TREM2: (cancer enhanced, 2.6 nTPM)
- TREML2 (triggering receptor expressed on myeloid cells like 2): (cancer enhanced, 8.4 nTPM)
- OOSP4A: (cancer enriched, 1.0 nTPM)
- RNASE3: (cancer enriched, 22.3 nTPM)
- WAS: (group enriched, 78.3 nTPM)
- TRGV5: (cancer enhanced, 4.2 nTPM)
- EXOC3L2: (cancer enhanced, 3.0 nTPM)
- TRBJ1-4: (cancer enriched, 31.5 nTPM)
- HEMGN: (cancer enriched, 14.2 nTPM)
- HHEX: (cancer enhanced, 68.9 nTPM)
- TRBV6-6: (cancer enriched, 8.6 nTPM)
- ENSG00000267561: (group enriched, 3.4 nTPM)
- EVI2B: (group enriched, 50.5 nTPM)
- COL24A1 (collagen type XXIV alpha 1 chain): (cancer enhanced, 2.6 nTPM)
- MT1G: (cancer enhanced, 117.7 nTPM)
- GIMAP1: (cancer enriched, 3.6 nTPM)
- SH2D1A: (cancer enhanced, 26.0 nTPM)
- SUSD3: (group enriched, 31.6 nTPM)
- TRDC: (cancer enhanced, 51.9 nTPM)
- TRGC2: (group enriched, 41.5 nTPM)
- NDST3: (cancer enhanced, 1.4 nTPM)
- FAM117A: (cancer enhanced, 62.9 nTPM)
- CD300LF: (cancer enriched, 19.2 nTPM)
- P2RY8 (P2Y receptor family member 8): (group enriched, 63.3 nTPM)
- ENSG00000269711: (cancer enriched, 4.8 nTPM)
- GOLGA8O (golgin A8 family member O): (cancer enriched, 14.2 nTPM)
- CYSLTR2: (cancer enhanced, 3.6 nTPM)
- TRAJ18: (group enriched, 2.7 nTPM)
- ENSG00000265118: (group enriched, 2.0 nTPM)
- PXK: (cancer enhanced, 73.5 nTPM)
- GMFG (glia maturation factor gamma): (group enriched, 605.3 nTPM)
- GIMAP4: (group enriched, 4.3 nTPM)
- SEMA4D: (cancer enhanced, 47.6 nTPM)
- TCF7: (cancer enhanced, 105.8 nTPM)
- FPR2: (group enriched, 2.6 nTPM)
- SLAMF8: (group enriched, 1.4 nTPM)
- CYBB: (group enriched, 15.8 nTPM)
- CETP (cholesteryl ester transfer protein): (cancer enhanced, 1.4 nTPM)
- MS4A3: (cancer enriched, 67.9 nTPM)
- ITGAX: (cancer enhanced, 7.5 nTPM)
- LINGO3: (cancer enriched, 8.1 nTPM)
- IGHD3-10: (cancer enriched, 4.8 nTPM)
- FCGR2B: (cancer enhanced, 10.4 nTPM)
- CD3D (CD3 delta subunit of T-cell receptor complex): (cancer enriched, 223.2 nTPM)
- CD5: (group enriched, 17.3 nTPM)
- FGL2: (group enriched, 3.5 nTPM)
- GP6: (cancer enhanced, 1.3 nTPM)
- CORO1A: (group enriched, 547.2 nTPM)
- PROK2: (cancer enhanced, 8.0 nTPM)
- JAML: (group enriched, 7.5 nTPM)
- FCMR: (group enriched, 23.9 nTPM)
- CACNA2D4: (group enriched, 7.5 nTPM)
- TRAV10: (cancer enriched, 1.4 nTPM)
- PPP1R27 (protein phosphatase 1 regulatory subunit 27): (cancer enriched, 66.4 nTPM)
- UBA7: (cancer enhanced, 30.9 nTPM)
- CHCT1: (cancer enhanced, 1.0 nTPM)
- KRT79: (cancer enhanced, 4.7 nTPM)
- RGPD3: (cancer enriched, 2.4 nTPM)
- GPR85: (cancer enhanced, 7.9 nTPM)
- SLC2A5: (group enriched, 40.5 nTPM)
- TRGJP2: (cancer enriched, 40.1 nTPM)
- SIRPG: (cancer enhanced, 2.5 nTPM)
- TLR2: (cancer enhanced, 10.6 nTPM)
- NLRP3: (cancer enriched, 11.8 nTPM)
- PLPPR3: (cancer enhanced, 29.8 nTPM)
- NME8: (cancer enhanced, 1.2 nTPM)
- TRBJ1-1: (cancer enriched, 11.0 nTPM)
- PIK3R5 (phosphoinositide-3-kinase regulatory subunit 5): (cancer enhanced, 11.8 nTPM)
- B3GNT8: (cancer enhanced, 5.2 nTPM)
- NRROS (negative regulator of reactive oxygen species): (cancer enhanced, 76.1 nTPM)
- TRAJ4 (T cell receptor alpha joining 4): (cancer enhanced, 2.5 nTPM)
- HP: (group enriched, 4.1 nTPM)
- GTSF1: (cancer enhanced, 103.7 nTPM)
- TRAV3 (T cell receptor alpha variable 3): (group enriched, 10.8 nTPM)
- PTPRC: (group enriched, 84.8 nTPM)
- TRPM2: (cancer enriched, 36.7 nTPM)
- TESPA1: (group enriched, 43.8 nTPM)
- EVI2A: (cancer enhanced, 30.0 nTPM)
- GP9: (cancer enriched, 9.6 nTPM)
- BCL11B: (group enriched, 7.0 nTPM)
- FGD3: (cancer enhanced, 23.9 nTPM)
- PLCG2: (group enriched, 28.1 nTPM)
- SOCS2: (cancer enhanced, 96.0 nTPM)
- CEBPE: (group enriched, 17.5 nTPM)
- GBP5 (guanylate binding protein 5): (cancer enhanced, 6.9 nTPM)
- FUT4: (cancer enhanced, 23.9 nTPM)
- PHACTR3: (cancer enhanced, 23.4 nTPM)
- PIK3CG: (group enriched, 18.8 nTPM)
- MS4A14: (cancer enhanced, 1.0 nTPM)
- TBX21: (group enriched, 2.8 nTPM)
- INPP5D: (cancer enhanced, 43.8 nTPM)
- SPI1: (group enriched, 134.6 nTPM)
- TMEM236: (group enriched, 1.3 nTPM)
- GZMM: (cancer enhanced, 5.5 nTPM)
- ADORA3: (cancer enriched, 1.9 nTPM)
- RHOXF2B: (group enriched, 33.6 nTPM)
- CCL5: (cancer enhanced, 57.4 nTPM)
- SLAMF6: (group enriched, 10.0 nTPM)
- ICOS: (cancer enhanced, 2.4 nTPM)
- CSF1R: (cancer enhanced, 13.3 nTPM)
- NCF1 (neutrophil cytosolic factor 1): (group enriched, 38.4 nTPM)
- CD19: (group enriched, 37.8 nTPM)
- LGALS9: (cancer enhanced, 66.9 nTPM)
- CEACAM21: (group enriched, 3.0 nTPM)
- LAT: (cancer enhanced, 87.4 nTPM)
- TRBC1: (cancer enriched, 101.3 nTPM)
- GRAP2: (cancer enriched, 29.3 nTPM)
- SERPINI2: (cancer enriched, 1.2 nTPM)
- PRR33: (group enriched, 1.7 nTPM)
- MPO: (cancer enriched, 854.7 nTPM)
- GIMAP2: (cancer enhanced, 34.3 nTPM)
- DOCK8: (group enriched, 46.2 nTPM)
- CD6: (group enriched, 10.8 nTPM)
- BCL11A: (cancer enhanced, 31.3 nTPM)
- TRGV10: (group enriched, 4.9 nTPM)
- GIMAP5: (cancer enriched, 9.9 nTPM)
- PLA2G2C: (cancer enhanced, 1.0 nTPM)
- MS4A4A: (cancer enhanced, 11.2 nTPM)
- WDFY4: (group enriched, 13.8 nTPM)
- ARHGDIB: (cancer enhanced, 1348.1 nTPM)
- CARMIL2: (cancer enhanced, 28.3 nTPM)
- RAB37: (cancer enhanced, 42.8 nTPM)
- USP44: (cancer enhanced, 11.3 nTPM)
- IRGM (immunity related GTPase M): (cancer enriched, 2.0 nTPM)
- KLHL6 (kelch like family member 6): (group enriched, 13.6 nTPM)
- RAB33A: (group enriched, 25.4 nTPM)
- FGF6: (cancer enriched, 3.5 nTPM)
- KEL: (cancer enriched, 10.4 nTPM)
- MYBPH: (cancer enhanced, 18.3 nTPM)
- GCSAML (germinal center associated signaling and motility like): (cancer enriched, 24.5 nTPM)
- SMIM24: (group enriched, 96.4 nTPM)
- DEF6: (cancer enhanced, 58.2 nTPM)
- LMO2: (group enriched, 49.1 nTPM)
- GIMAP6: (cancer enriched, 17.5 nTPM)
- CBFA2T3: (group enriched, 54.3 nTPM)
- CLEC5A: (cancer enriched, 12.7 nTPM)
- AHSP: (cancer enriched, 33.5 nTPM)
- RHOH: (group enriched, 60.8 nTPM)
- FREM1: (cancer enhanced, 4.9 nTPM)
- IGLJ5: (group enriched, 1.7 nTPM)
- MPIG6B: (cancer enriched, 1.6 nTPM)
- AVP: (cancer enriched, 13.5 nTPM)
- PVRIG: (group enriched, 13.5 nTPM)
- TRIM10: (cancer enhanced, 1.0 nTPM)
- JAK3: (group enriched, 6.1 nTPM)
- MEFV: (cancer enhanced, 1.0 nTPM)
- MAL (mal, T cell differentiation protein (MAL blood group)): (cancer enhanced, 35.0 nTPM)
- CD244: (cancer enriched, 15.3 nTPM)
